Organism: Homo sapiens
Source: Alliance of Genome Resources disease annotations
Evidence codes: IAGP association of genotype and phenotype

Associated genes (1):
- BEST1 (bestrophin 1): implicated, IAGP

Disease: retinitis pigmentosa 50
A retinitis pigmentosa that has material basis in mutation in the BEST1 gene on chromosome 11q13.
Identifier: DOID:0110396
Synonyms: RP50
Parent terms: is a autosomal recessive disease; is a retinitis pigmentosa
